Organism: Homo sapiens
Source: Enrichr library Tabula Sapiens
Set type: marker genes of a cell type
Resource: https://tabula-sapiens-portal.ds.czbiohub.org/

Genes (100):
RPL19, HERPUD1, JUND, RPL13A, RPS3A, RPL41, UBA52, RPL23A, RPS27, RPL7A, RPS8, AHNAK, NACA, RPL28, RPS9, TPT1, VIM, RPL9, RPS3, RPS19, SRGN, MT-CO3, RPL37, TMSB10, MT-CO1,
RPL12, CCL3, RPL5, RPS4X, RPLP0, RPL8, RPL14, LMNA, JCHAIN, RPS2, RPL36, CYBA, RPL39, RPS5, RPS29, HSP90AA1, SSR4, EIF1, HSP90AB1, RPS21, IGLL5, RPL35A, MT-ND3, RPL18, CCL4,
RPS20, EZR, FTL, EEF1B2, RPL37A, RPL3, RPS23, RPL30, PTMA, RPL26, RPS6, RPL6, RPL15, RPS7, RPL36AL, RPS24, RPS13, RPLP1, MT-ND4, FAU, RPS15A, B2M, MZB1, RPS25, RPS15,
TMSB4X, RPL29, RPL27A, RACK1, EEF1A1, RPS18, RPS28, RPS16, H3-3B, RPL21, RPL18A, RPL32, RPS11, MT-CO2, RPL11, RPS14, RPL35, TSC22D3, RPS27A, RPL34, MT-CYB, RPLP2, MT-ATP6, HSP90B1, RPL10A

Gene set: Large Intestine-plasma Cell
